Glutamate-cysteine ligase complex (GCLC)
Drosophila melanogaster, FlyBase gene groups

Identifier: FBgg0001999

Members (2):
- Gclm (Glutamate-cysteine ligase modifier subunit)
- Gclc (Glutamate-cysteine ligase catalytic subunit)
